# Malignant neoplasm of stomach

Organism: Homo sapiens
Source: Enrichr library DisGeNET
Set type: genes associated with a disease
Resource: https://www.disgenet.org

Genes (2397):
KLF2 CDK14 ERCC4 ANG AICDA PKM KLF4 MIR17 HSP90AA1 TFF3 WNT5A AREG TERF1 XRCC6 GJA1 KLF6 PLAU AKR1C3 CDA USP22 RHOXF2 MED1 KLRC4-KLRK1 RACK1 GTF2A1
IGF2 NMI RIN1 HOXD10 FAF1 MYO1A XIAP-AS1 ATR BAP1 FGF10 GDF1 PSCA IKBKB DHDDS CYP2W1 IL12A TMED7-TICAM2 MAD1L1 CLEC4M SMAD1 AVP HP SERPINH1 BRINP1 SOX18
SETD2 MFAP1 ZNF160 CCN2 HLA-DQA1 CPSF1 PPIC ADAM9 PRKCA NDUFV1 RBP4 MIR30C1 WNT1 RPRM JUND CEBPB SNRPB CALM2 VEGFD MIR335 MIR27B MAP2K4 IGFBP3 MLRL GADD45A
CTSL GACAT3 SNRPN CTHRC1 HOXA13 CXCR3 PSIP1 DEFB1 ING1 NR1I2 MPO IGSF11 DNAJB4 MIR645 CDK4 L1CAM PARP1 SLC6A8 MIR378A TAF15 SCGB2A1 CA11 HMGCR DEUP1 RORA
PIWIL4 MBP CDKN1A MIR646 FCGR2A MIR603 BHD LATS1 AFAP1L2 CIB1 MLH1 CCR4 PAQR3 ACTB FLNC LINC01114 UGT1A CLDN2 GPC5 MED30 MIR107 FAM107B WWOX MIR192 DAP
XRCC1 ATF4 SPRY4-IT1 CD163 GLB1 CTTN ARPC1B NOL8 ADRM1 MIR222 PHB1 E2F1 MIR32 PPRC1 BHLHA15 MIR29A MRPL58 RANBP10 MIR504 SPHK1 LIN28A TP53 GMPR2 GAPDH SIX1
ROCK1 POU5F1B FOS MIR195 MIR448 TCF7 PRP4K COL18A1 MIR331 NHERF2 SPPL2A PRKAB1 COL1A1 CDK5 TJP1 WNT2B MT-CO1 MIR130A KLF5 FBXL5 INHA ALDOA ZNF593 RRP9 PPA1
NFIB PDCD5 MRE11 GRK2 EHF HOXA@ MUTYH POT1 GATM RPL23 MIR338 SERPINB5 SLC12A3 MTR PLK3 LPAR1 USP9X EFNB2 EFNB1 S100A3 TBX3 HSPB8 ZFAS1 TRDMT1 ESR1
DPYD MMP14 FOXA1 MX1 VTA1 MIR675 CTSK AFP ECRG4 FLNA ID4 LTA RASGRF1 ATG12 NFKB1 BHLHE40 ARFGAP2 DHPS CEACAM7 TERF2IP BECN1 ITGB4 RPL15 GRB2 PREX2
BACH2 F2R CETN1 TRIM16 PTPN6 ASCL2 PDSS2 MGR1 GAS1 KLF8 CASP6 URGCP LGALS7B PPARG IL33 IFIT2 DPAGT1 FGF9 CUX1 FRAT2 PAK5 PTGDS ZNF365 HFE PTBP1
FLI1 LZTFL1 NEDD1 LINC00941 E2F3 TOB1 ETS2 KLK10 ACAD8 PIWIL1 LGR5 AHSA1 ZNF177 CD55 WDR62 MIR143 FGF13 FOXI1 ERCC8 AZGP1 YES1 CBLL2 MTHFR TCF3 CFTR
REV3L AIMP1 MIR4270 MIR125A ATP6V0D2 RELN SENP6 HOXA-AS2 IRF8 DACT1 LY6E ABCC3 SUZ12 GFRA3 MIR199A2 F2RL3 MCAM SAI1 BUB3 POTEF MIR382 CHRNA4 MRS2 KLK1 APC
BUB1 HRH4 ICOSLG SUB1 HOXB5 IGFBP6 MMP12 MKRN1 BCL2L10 MIR30E CD151 PLAUR ECE1 LAMP3 CCR6 CKS2 BIRC5 SEC11A ATP2A3 RASSF6 CCL18 CNDP2 FYN SULT1A1 ACP3
BGN CDH2 MALAT1 KLRK1 RAD51B ERVK-19 IFNG F5 TERF2 MIR146A PTPRT YY1 MIR488 VPS13A CCL5 ANXA1 PNKD KRT20 NOP53 ARNT HLA-DQB1 SLC23A1 SCNN1B EGR2 SND1
ARID4B SATB2 PTGER2 IDUA CYP2E1 PSEN1 CBS FERMT2 UMPS CHRM3 GNAS GJB1 ERBB4 MSTO2P ADIPOR2 SNAI2 POLR1H PIAS4 MTOR MIR486-1 HAGLR CLDN18 MADD BMP8B CLIC1
SOD1 HMMR RUMY1 PIK3CB LIPF VGLL4 MAGED2 RHBDF2 SNORD105B LGALS3 TPI1 KIF20A BTG3 SALL4 GSTM1 TEK SNCG IER3 PLAAT4 MIR328 SPZ1 FEZF1 MEF2D KLK6 GKN1
IRAK1 PCAT1 TRIM25 HDC PRR11 PREP SYMPK FOXJ1 ETS1 MAP3K20-AS1 MTSS1 SFN CALD1 RHOA OIP5 IL6 DUOX2 CXXC4 MMP13 GNE RUMY2 CYP1A1 IL13 GAST MDM2
SPINT1 PWAR1 MIR34B RNASEH1 CASP9 XPA FBXO8 PPP1R1B MIR106A NDRG2 SLC19A3 COP1 RPA3 LRP1B BAG4 HIKESHI PRKACB TNFSF14 MIR92B TKTL1 FADS1 SGCE SCAF11 CKAP2 MED15
ALOX5 IFNAR1 MIF IL21 IDH2 MIR204 PUS1 ATRX PMP22 HSPA2 MYH9 THBD SLIT3 IRF1 CASP1 PFKFB4 KEAP1 RELA VEGFA MCC CFLAR CORO1C GALNS PGK1 MIR370
VLDLR SUCLG1 TTK PDPN PLCG1 SERPINA1 ST7L MIR372 TDRG1 MAP1LC3B SGSM3 ANGPT2 GNA14 NTS MAGEA3 MIR1247 EPHA2 MBD3L2 ITGB5 MEF2A PRMT5 TICAM2 ETV4 TSPAN1 MIR502
MMP9 PRKN JUN CAPG UBE2N ADAM23 PDLIM7 FSD1 ACTC1 CDX2 UBD S100A1 ODAM RNF43 CAT PLD2 RARA TNFRSF10A MIR31HG KDM4B ID1 MMP1 RUNX1 SMN2 MUC5B
HTR1A HOXC11 MRC1 FGFR1 S100B CDKN1B CALR SMAD7 CALN1 KDM1A OSR1 VAV1 NAT1 NBN MIR132 BTRC UGT1A1 SOCS4 MACROD2 ACACA TRIT1 PTP4A3 PPM1E CTBP2 IFITM1
VWF FOXO1 UBR2 MUC2 SLC26A2 NLRP1 SHH RHOD HDAC2 TUBA1C TCN1 RBM14-RBM4 EPHX3 NKD1 FZD7 ZFP64 CPEB1 BIRC2 GLUL PTPA SRC DIRAS3 CNC2 MIR573 SLC5A8
POU5F1 MAL PWAR4 TRIM17 MET SIRT7 RXRB WWP1 TIE1 PCDH8 SMAD2 MAPRE1 INTU HDAC10 SELENBP1 CHRNA3 PDLIM5 XRCC3 HDAC4 GPER1 TLR1 LSAMP CASC2 CCR2 DAPK1
ROS1 CDCA8 TIMM8A RPS27 MIR190B TMEM8B BMPR2 PRDM16-DT PRNP HOXA2 HPP1 ASCC1 GADD45G MTCO2P12 GPX1 VPS35 SLC34A2 PIK3CA BTK OTUB1 PIAS3 MIR214 SPARC MIR148B DDX53
PRR5-ARHGAP8 TGFBR1 EEF1A1 BCL2L12 AIMP2 PIBF1 TNFSF13 CST1 S100A6 SERPINI1 PPM1D IL6R SMARCA2 MBD2 ANXA2 PAK2 RBBP6 MIR212 TMED7 EXOSC5 IPO13 MIR4435-2HG POMC PKD2L1 ACADL
HBB TMPRSS13 JUNB PDIK1L LOXL2 SPOCK1 PHF2 SERPINB2 FSCN1 CDKL1 DLL1 PTTG1 ANO1 MEG3 WWC1 HSPA5 PLIN2 RAD23A LMTK3 LOC105369230 IDH3B LGALS3BP ISYNA1 TRIM59 CALM1
HDAC3 GORASP1 RAB3GAP1 CTNNBL1 RNF19A SLC9A1 MIR215 MIR134 TSACC NRP1 PRDM5 RAP1A VWCE CD248 CCT7 GAPLINC PAGR1 PTENP1 MAPT CRNDE IFNGR1 WWTR1 CALM3 MFN2 HLA-E
IRF2 CHEK1 GHRH CEACAM5 CXCR4 CTNNA1 DANCR FER1L4 PGAM1 DCTN6 DTL CDX1 TAOK2 OAZ2 SCD DOCK1 GTSE1 LEP SLC19A1 KIF1B NRAS CTSC RBMS3 RNH1 HSP90B1
CRISP3 CDK2 ZEB1-AS1 ASIC1 STK38 PRDX5 DCC LARP7 FSD1L SOCS1 SOD2 MIR429 SFRP5 ERBB2 IL4R CXCR2 MACC1 APAF1 EGR1 CDKN3 BAX PTPN11 MIR622 GATA6-AS1 SERBP1
TP53BP2 IL22 SLC1A2 MLF1 ECHS1 MRPL28 ADH1B HIF1A WDR46 IL17A PTPRD BRCA2 LGALS9 FOXM1 LMX1A CLK2 MTA1 CLDN11 MIR544A HGF MIR506 GSTT1 KDM5A MSH2 MCAT
RARB TMEM106A CCR7 MIR1266 HCK ALB MTA2 RAPGEF1 AKT1 HPGDS LAMB2 RHOBTB2 ARHGDIB MIR362 ZNF331 ACE FOXO6 BBC3 ALPP ABCC4 MIRLET7C TGM2 RHOB LOXL4 ASPN
RPPH1 NEU1 MIR495 LINC01194 RPS19 RBX1 S100A10 NUCLEOLIN SPRR2A FOXO4 UBXN1 SMAD4 COL1A2 MIR605 STAT5B EBF3 RPS26 CCDC134 BMP7 HDGF ACTN4 CAMKK2 MIR1271 CXCL8 BMS1
WNT3A NCAM1 ACSL4 SPHK2 RFC3 TCF7L1 NME4 MIR519D MST1R CXCL10 MIR4308 NDRG1 MIR494 CTSZ HSPB2 CARD16 CCL20 ARF1 IL6ST DICER1 ENO1 THBS2 AKR1B10 SEMA6A MICAL2
TXNIP IFI6 HOXA11-AS RUNX2 MIR148A S100A14 AHR MT-CO2 YY1AP1 ARPC2 KPNA2 BMI1 MAP3K5 VDR CCN4 EIF4A3 PAMR1 TMEM63A EPO TIAM1 CTCFL IFNB1 PCYT1B IFITM2 OPRD1
PNO1 OSBPL8 RAB23 FZD5 SFRP1 MAP2K1 COL11A2 XIAP TCF21 TRAP1 ERCC6 MYH1 TCIM TWIST1 PSEN2 RANGAP1 FZD9 UVRAG FBP1 KCNQ1OT1 THBS1 SOX2 SPOCD1 AMOT PTCH1
MIR19B1 ERGIC1 HLA-DQA2 MDC1 FRZB DAPK3 MIR1207 SAT2 MIR140 CCN1 ZBTB7A B4GALNT2 CFB ADGRE5 PIK3CG CNPY2 VAV3 AFAP1-AS1 TRIM31 ADAMTS1 CYP2B6 ALCAM CBL GLI3 LBX1
CNTN1 MIR663A PXN COX5A CENPX CRK NFIX FOXA2 PRDM2 PTGR2 ZNRD2 PFN2 PRKAR1A NAT2 BNIP3 KISS1R NTSR1 SFRP2 HSF1 MYC HK1 CLCN3 TFPI CAPN10 TOP1
CST7 APOA1 XRCC6P5 SPTBN1 PPP1R1A MIR152 EIF6 TGFBR2 TMEFF2 IL1B DSC2 TBPL1 HSPB3 VASH1 MRPS11 DDC ARHGEF7 KITLG MIR1225 MPEG1 IGF2R RRM2 MAP3K1 IRX1 LATS2
CMA1 ZIC1 RAF1 NRG4 PSMD9 IL23R STAT3 RENBP MIR18A TLR9 ABO RETN TNFRSF9 GPRC5A MMP2 LIFR TFAP2C GLI1 PIAS1 SEZ6L2 MIR133B AGT STARD3 EPHA4 PGR
NDUFS1 COMMD3-BMI1 PAK1 TACC1 ZBTB2 NR0B2 MIR200B RABEP1 RAD51 MSTN DKK3 AQP3 TFF2 PDCD1LG2 TXNL1 XRCC4 SPOP BCL2 KDM2A WT1 PKD1 HSPA8 HSPA9 PBX3 OLFM4
GHR PTBP3 FOXL2 TNS4 HBEGF WNT7B CD68 HSPH1 CCNA2 UPF1 TFAP2A EZH2 ALDH1A3 TEAD4 AXIN2 ATG5 BAK1 YBX1 CASP8 RPS6 SOCS2 DNAJC15 CRKL PLPP1 DSG2
TSG101 GRN FPR1 MIRLET7A2 BRCA1 NEK3 MUC4 MIR181A2 MIR500A CYP1A2 GJA8 MIR425 IGF2BP3 CTBP1 SLC2A1 VTN SLPI EBAG9 ITGA2 POSTN LRPPRC UBR5 ERCC5 ICAM2 ZHX1
CISH WASF2 ZNF143 RASSF1 MIR181C ADRB1 STOML2 CXCR1 VEGFC HSPA4 SEMA5A NOP56 TCHP MAPK1 NR1H2 WLS ST6GALNAC1 NPM1 FRA7G LEF1 NXT1 MIR96 DNMT3L IRAIN RPS15
POU2F1 NUF2 POLDIP2 MSC MIR127 MIR744 THRB NTHL1 TIMP1 CD59 PLAGL1 HDAC5 CSK IQGAP1 MRPS18B DAP3 ISM1 FZR1 MIR130B NCOA3 APPL1 SREBF2 INSR TYMP HLA-A
SMN1 SP1 MARCKSL1 PPME1 STAT4 FZD2 PPP2R1A IL16 ADAM12 AGO2 PTPN9 CLIP4 PITX1 MIR608 PRNCR1 ECD RAB32 SMARCD1 FUT5 SIGLEC7 GSDMC S100A4 FASLG CCDC62 PTK2
MAPK3 VIM MIR191 NEIL2 CSAG3 MIR217 ABT1 BUB1B CD9 PDCD2 ELAVL2 MAGEB6 CACYBP CDK1 MIR155 ISG15 PENK CCAT1 USP44 PPP3CA NOTCH1 MIR128-2 MIR423 CPOX CTNNA2
MIR100 CKB MYO5B DLL4 MIR509-3 SEMA3C INHBA ADRA1B CSF3 SKA1 SOX4 GDE1 CTSE GNA12 UBR4 MARCHF6 MELK NQO2 MAP2K7 MIR499A P4HB CTSB VTRNA2-1 NPTN-IT1 LBR
S100A8 BTG1 MAPK8 LIMK1 DES DMRT1 PCDHA@ RASAL1 FBP2 ADH5 REG4 ING5 KIF26B ARID1A NCRUPAR RFC1 MSH6 PAX3 CBFB PGD WIF1 XDH PLCD1 TUSC1 RBM14
MIR126 TLR5 ANKRD36B NPC1 KLF12 SKP2 NDUFA13 LEPR FUCA2 CD24 CCDC136 RPS21 WNT6 KLK3 MIR20A SDCBP AKR1B1 DDAH1 KDR CXCL1 RABGEF1 PGA3 CDH13 SAT1 SERPINE1
MIR491 PA2G4 RUNX3 SPAG11A ADH1A ACKR3 PCDHB9 SLC52A2 APOBEC3B EPN3 HINT1 RNASE1 GCRG224 AR MIR142 TFPI2 MIR19A SDF4 CDC20 DEFA6 ATP4A ALDOB BTN3A2 ANIB1 THRA
TNFSF9 EPHB2 KIF22 HLA-G HCLS1 MBD4 QRSL1 KMT2A ODC1 ELAVL3 GAL PARN SERPINE2 GHSR TGFB1 AFAP1 IRS2 MT2A AURKA VPS51 MIR193A CIP2A OR10A4 BMP2 CDCA5
ROBO1 CNN2 S100A11 MIR760 UBA52 BID SPP1 GKN2 CD14 RPRD1B KLHL7 CDC25A RASSF10 MIR136 KRAS MIR711 CLDN1 EMC6 SGO1 CD40 CCKBR BCL2A1 EIF5A2 USO1 ESCO1
GTPBP4 ZEB2 MUC3A MST1 MYT1L HMGA2 CDKL2 PAK4 SST MIR29C MIR940 SPTAN1 PROM1 TRIM24 PSME2 HNRNPA0 CDKN2D MIR451A MIR1303 MIR647 CDKN2B-AS1 MIR200A TH NID1 KDM5D
CRIP1 ITCH CTNNB1 BOP1 MIR93 XPC STIM1 MSX1 TIMP3 MUC5AC ZMYND10 FST SGPP2 ANXA7 MIR23A CCK TNFRSF11B PPP1R2C RAD51C F3 LYPD5 FLT1 MIR183 HNRNPL SRCIN1
CNMD TMEM97 FBXW7 CD8A TNFAIP2 ACYP2 MIR374B CCDC91 F2RL1 GRP SRPX2 REN SMR3B GSDMA SIRT3 AGTR2 PSG2 SH3GLB1 ZDHHC2 UBE2I MIPEPP2 TP53AIP1 SOCS6 ILF2 DDB1
SESN2 IL17C LOX ST14 PINX1 SULF1 RBL2 SLC52A3 MAP3K20 RAB40C LZTS1 KLF15 PBLD CEMIP HNRNPA2B1 DELEC1 SEMA3E APOE CD74 CXCL14 DNMT3A RARRES1 TSPYL5 SULT1E1 SGCB
ST3GAL6 MIR296 CD274 GATA3 UBE2T ABCC1 LILRB1 NOS3 AGTR1 NKD2 CEBPA-DT FOXO3 RPS12 GALNT5 ITGA8 OMP VTCN1 GEMIN2 PTK2B HLA-DRB1 CCNB1 SRRM2 MIR374A SNHG15 TNRC6A
HPGD CCDC28B MTDH NOLC1 ANOS1 RAD9A CACNA2D3 PTPRCAP INSL3 ERCC2 FKBP5 HSPA14 GSTP1 NR4A1 MIR21 NAXD CYP17A1 MIR182 AP2A1 CYP1B1 MIR33B DDR2 ANGPTL2 TINCR WNT8B
SPAG11B PVT1 TNFRSF1A WNT10B BAGE4 MARCHF1 FZD8 OTUD4 CRIPTOP6 NOC3L NT5E CBX7 APRT CYP2A6 STAT5A STAT1 BAG1 FGF7 IL2 ADAM33 PLAT CRHR2 ERCC1 STK11 STARD13
URM1 SMAD3 E2F4 CLDN4 MIR202 DENND2D NEIL1 ADCY3 PTPRG SCYL1 GSPT1 MIR196A2 TIPARP KLK13 MLKL HPSE MIR410 TAPBP EGLN3 ASS1 TSPAN8 KLK4 FGF3 MIR139 TIPE2
AKT2 PCGF2 UCN MIR874 PFN1 MIR376C CUL4A EMP3 RBP1 ERG IFI27 ZEB1 SNHG1 TGFBI LRRC3B ITGA3 ETHE1 PDCL2 LRPAP1 SETD7 REG1A IL4 MYCL TUSC7 LXN
GAS6 MIR630 RRM1 ACHE RPL13 NGF FBLN1 TMOD4 SOX11 MIA ITGAX AURKB TRABD SLC25A37 DHH HELLS CAPN9 MIR219A2 MIR185 GPR39 MIR375 GSTA1 CDKN2B MT1A GSC
GHRL ADD1 PDCD6 LINC00673 TOP2A MIR27A MIR187 PDK1 LLGL2 EEF1A2 ATP7A KCMF1 ZMYM2 RHOU ADAMTS9 ATM BCL10 ITLN1 RMC1 HSPD1 ERVK-11 MGAT5 ICAM1 FOXC2 DDB2
IGF1 SELE GSTK1 SOAT1 PRKCH EPB41L3 RACGAP1 HOXA1 CD44 TCF4 IL32 EGFR IL2RB CCDC178 MMP7 BRD4 DNMT1 ING2 WNT2 HAVCR2 JAG1 RBM45 MMP10 MIR1182 FUT2
MCL1 MIR210 GNL3 CASP7 SEM1 GSN PRRT2 SLC23A2 BCL6B NOD2 HOXB8 ULK1 ALDH2 CCNG1 TRIB3 MIR509-1 PRKD1 INS PCDH9 NEK1 TNFSF12-TNFSF13 ADIPOQ NOVA1 MTRR MMRN1
HNF4A CEP55 SHBG HOPX CACNA2D1 SLC12A9 COMT A4GNT SLC5A5 PRB2 APEX1 LGALS7 CYP4F3 TYMS HDAC8 MYCN POLB MTMR11 C1QBP CD82 SMUG1 DUSP5 ESCO2 SCGB3A1 MRPL13
LOC102723996 MIR22 IFIT1 FGFR4 PDPK1 DMBT1 CYLD MIR379 NDUFA2 ITGA1 TRPC6 SPINT2 FOXP3 POLE3 GSK3B ABCB1 ADIPOR1 GRIK2 YAP1 PRKAA2 CEACAM3 MUC6 NRG1 ITGA5 CYP19A1
PTPRC SNHG6 RPSA MIR520D MIR373 WNT10A CLN3 CDC42 HORMAD1 FBXO31 IL26 DYNLL1 IL23A NR4A2 SPARCL1 SLC22A3 PML FAP NFIA MUC13 ANP32B PPIA SAGE1 MIR455 RGS2
IL10 SUGP1 HNRNPKP2 POU2F3 NGFR CTBS COX8A EPHA1 IGFBP1 MIR1229 FOXD3 ALDH7A1 MIR196B TFIP11 ELAPOR1 BTF3 ANXA5 FGG ESM1 SYTL2 MIR137 CLDN7 RNASE3 RNF180 FOSB
CXCR5 TMSB4X IRF4 TCEAL7 NOTCH2 SCRN1 MGAT5B ACTR2 BDKRB2 DLC1 IL18R1 PIK3CD MTAP MIR610 TRIM44 MIR320A HMGB2 GSDMD CITED2 NR3C1 CDR1-AS EPCAM MIR326 SOSTDC1 MSH3
CCND1 KAT8 TNFRSF10B FHIT PAX6 XK LAMB3 CDH1 CDH17 FOXQ1 IRF7 MIR223 AMD1 MMP3 MIR30C2 ANXA6 YEATS4 GSTM2 PAX5 DOK1 HOXA11 LINC00261 ADH1C MCTS1 HSD17B1
GLO1 ESR2 ULBP2 EZR SLC4A2 PODXL ADGRB1 HSPB1 KLF7 PAEP INHBE KRT8 SOX17 FHL1 SIAH1 GPX3 MME GAL3ST1 SULF2 UCHL1 LGALS1 OBP2A MIR23B MMP28 MAPK15
PYCARD FN1 TLR4 ILK MIR7-1 SLC8A1 EIF4EBP1 MIR361 VCAM1 MIR433 COASY MIR584 CCND2 TNFSF10 TAGLN POLR3K PAWR SOX9 MIR551B ROBO3 POLR2A RASSF2 MIR186 BPNT2 VSIG1
KLK12 UBTD1 MIR2392 MIR449A PPP2R5E NR1H3 MGMT UPK1A DNMT3B ZBTB20 FENDRR FILIP1 MUL1 FGF4 CHPT1 EPAS1 IMP3 GATA5 CBR1 FBXL2 RNA18SN5 GSDMB NUCB2 CAVIN3 SLCO6A1
MIR221 M6PR MDK FAM168A SYT1 ISL1 FTO TRAF1 MAPK14 IRS1 EFNA2 GAS5 ADAM10 VAV2 STK16 IL11 MIR25 MAP3K6 HNRNPA1 RDX MIR24-2 ROR1 RPL18 HRAS CXCL13
MIR532 ALDH1A1 MMP11 TP53INP1 RHOC PTPRF MIR30A COL6A3 SOX2-OT CHD5 GDF2 SLC27A4 CMTM3 BCL2L1 KCNH2 ADRB2 LDHA MIR144 HOTAIR FUT4 BMPR1A WNT3 HDAC6 STC1 ERBB3
PRSS8 H19-ICR PLA2G2A IHH LARP4 CTSD EREG POLE MIR203A PTOV1 SMOX MECP2 TSPAN31 KCNE2 TOX3 WASF3 ZNF559 LINC00052 MIR199A1 MIR505 LDOC1 TRAF6 HTC2 RBPJ CASZ1
SMARCA4 PLAAT1 TGFA MAPK4 CACUL1 JMJD1C STMN1 ZNF217 EPHX1 LUC7L3 NET1 PRPF19 POPDC3 TBC1D9 BLVRB CASP10 SATB1 IFNA1 S100A9 PLXND1 SOCS3 LINC00328 CUBN THY1 CXXC1
PRPF3 PLK1 NEDD9 H19 HPSE2 LY6K IQGAP2 SMARCA1 NME1 TNS1 PHF10 ZFP82 PCNA PSMD10 PLCE1 NOD1 TNFRSF12A NOB1 FUT3 BRAF GGTLC1 CDK6 KAT2B MIR10B FRAT1
TNFRSF6B SKAP1-AS2 CDH4 SLC4A1 EFNA1 PTN ARHGAP4 MIR497 DPYSL3 CHAF1A ARHGAP24 SNX5 LOC102724197 FLG SENP3 MSX2 MGAT3 BIRC3 MLST8 KRT6A KISS1 TMEM238L GACAT2 TAM TACSTD2
POLD1 RAC1 OGG1 DDX27 ENG FOXK1 CA9 PRDM4 FLT4 UCA1 MIR9-2 EGFL7 PDCD4 MIR409 NEDD4 IL17F NFIC IL1A TFF1 MAPK8IP2 AGER DPYS DCBLD2 TXNDC5 TRAP
TNFRSF1B MIR638 MIR145 MIR585 ARL6IP5 CIAPIN1 TRIM28 HAND1 DCLRE1C MIR184 CAPZA1 GRB7 CD47 MXI1 ZNF654 MIR34C KRT18 IL18 VASP HOTTIP FAS OPCML MIR337 SMO MIR421
CASP14 IGFBP7 XCL1 HMGB1 KHSRP SORBS2 TLR2 GATA6 GIPC2 PPARD MMP16 PEBP1 CSAG2 FUT1 MIR9-3 TGFB2 TLR10 XKR3 TIGIT SMPD1 KIF2C S100A2 SERPINA10 NELL1 HNF1A
GDF15 PPP1CA ANGPT1 FKTN MAD2L1 FKBP2 RAPGEF3 ZFX MARK1 PSMC1 DIABLO PLAC1 PCDH10 NOS2 ATOH1 YWHAZ CD80 SMYD2 UHRF1 MAP3K8 RICTOR PTGER4 KRT19 MIR31 TNK2
FLOT2 CA1 TCF7L2 SIRT1 MICA HMGB3 ING4 NEAT1 GID8 WNK1 ABCB6 APBA2 IGF1R BSG CTNND1 RBP2 FUT6 MIR490 NFKB2 PTK6 MIR301A DDIT3 PTGES IGFBP2 REM1
TBL1XR1 NODAL CYTOR RUFY3 AXIN1 LIAT1 SAPCD2 NQO1 CHRDL1 MIR224 ITK ALOX15 NOG MIRLET7I FAM3B HES1 VPS52 CXCL5 MUC1 MDM4 MEGF8 MBL2 CTLA4 UGT1A6 HSPA1B
TERT HMOX1 CLU PDHA1 XRCC2 MIR15B SMYD3 ZFHX3 NFKBIB SSAV1 MIR339 LAPTM4B CD81 ANXA4 HRH2 MSI1 KANK2 PLG AKR1A1 TBX21 MIR30B MIR146B HSPA1A SNAI1 CAMP
MFSD2A ADAM17 ENOX2 PRKG1 CREB1 PLD1 MIR200C CD34 RPL6 NBAS MIR551A KMT2C LAMA3 SLC2A4 MIRLET7B SPMAP2 MIR570 ATP12A MXD1 BMP6 CYP2C19 MIR149 NANS ITGB1 FOSL1
SERPINA5 TET1 CHEK2 PTGS2 NR5A2 FUT8 CXCL12 MZF1 MIR206 CAV1 RASAL2 FBXO6 LAMC2 EMP1 PRKDC RHBDF1 MSLN ALOX12 PTPN1 LGR4 CLDN3 STC2 TES HIC1 FGFR2
MIR29B1 CXCR6 PMS1 CMIP VANGL2 TDG PDX1 FCGBP ATN1 COPS7A C1orf56 MIR17HG TMPRSS4 EBI3 MIR106B RPL11 TIMP2 TSC1 BMP4 SCIN CCL2 MIR508 PIM1 CASP3 HRK
KLK11 MAPK7 GOLPH3 INSIG1 ABCG2 CISD2 ZHX2 TUG1 JAK2 AKAP12 TAS2R64P HHIP ZC3H12A HLTF ITGAV SSTR3 WDR83 IL1RN NTRK2 EMX2 NID2 GATA4 GREM1 MARCKS LPA
DOK2 CDKN2A BAAT VCAN XAF1 FOXF1 MIR34A TNF SSTR1 TPM3 HTN3 LASP1 LMLN MOS SLC11A1 CLDN23 PDGFRA CCNA1 GALNT1 HDAC7 PRKAA1 KCNMA1 DKK4 SULT2A1 PDYN
EDNRA TUSC3 HSD17B6 ADAM15 RPS13 GSEC IFNA13 TM7SF2 TWSG1 EPHB4 PRKCB LYN ZBTB10 PTGES3 CALCR F2 LRP6 MIR574 IL17D CA2 IFNGR2 CCKAR HTRA1 RECK MIR141
MSMB VHL SRF MTMR3 TRPM7 IL24 MIR29B2 CEACAM6 TP73 EGF XRCC5 PGC PTGS1 SLC16A1 PTEN CCAT2 BDNF WDHD1 DLEC1 CENPH GHET1 GRIN2B FAT4 FGF2 GRAP2
USP14 CHFR IL31RA GLI2 HOXA10 LGMN DACH1 PCBP1 NFKBIA ARHGDIA MIRLET7A1 TNFSF12 BCL6 ANXA10 NFE2L2 ADH7 KIT NUAK1 GSDME CCNE1 DPP4 MIR129-2
